# protein tetramerization

Organism: Macaca mulatta
Source: Gene Ontology annotations
Aspect: biological process
Evidence codes: IEA electronic annotation; ISS sequence or structural similarity

The formation of a protein tetramer, a macromolecular structure consisting of four noncovalently associated identical or nonidentical subunits.

Genes annotated directly (1):
- drb1: involved in, ISS

Genes annotated directly: involved in, IEA (24):
- TP53 (tumor protein p53)
- OXA1L (OXA1L mitochondrial inner membrane protein)
- CUTC (cutC copper transporter)
- SHMT2 (serine hydroxymethyltransferase 2)
- SNCA (synuclein alpha)
- STK3 (serine/threonine kinase 3)
- TRPM3 (transient receptor potential cation channel subfamily M member 3)
- CPSF7 (cleavage and polyadenylation specific factor 7)
- FKRP (fukutin related protein)
- KCNC1 (potassium voltage-gated channel subfamily C member 1)
- NUDT21 (nudix hydrolase 21)
- KCNC3 (potassium voltage-gated channel subfamily C member 3)
- CPSF6 (cleavage and polyadenylation specific factor 6)
- TRPM6 (transient receptor potential cation channel subfamily M member 6)
- MS4A1 (membrane spanning 4-domains A1)
- PKD2L1 (polycystin 2 like 1, transient receptor potential cation channel)
- KCND3 (potassium voltage-gated channel subfamily D member 3)
- TRPM7 (transient receptor potential cation channel subfamily M member 7)
- TP73 (tumor protein p73)
- TRPM1 (transient receptor potential cation channel subfamily M member 1)
- TP63 (tumor protein p63)
- SNUPN (snurportin 1)
- PKD2 (polycystin 2, transient receptor potential cation channel)
- STK4 (serine/threonine kinase 4)

Further genes annotated to more specific terms (53):
ACACA, ACACB, ALDH1A2, ALDH1A3, ALDH9A1, APIP, APPL2, AQP10, AQP2, AQP4, B2M, CBR4, CRTC1, CRTC2, CRTC3, CTH, DNM1, EVL, FARSA, FARSB, GLS, GRIA3, HCN1, HPRT1, HSD17B10,
HSD17B8, ICAM5, ITPR1, ITPR3, KCNJ2, KCNN4, KCNT1, KRT1, KRT10, MAT1A, MCOLN1, ME1, PKD1, RRM1, SAMHD1, SHMT1, SOD2, SSBP1, SYCP1, TDO2, THG1L, TK1, TRPA1, TRPM2, TRPM4,
UPB1, USP16, VASP

Identifier: GO:0051262
Synonyms: protein tetramer assembly; protein tetramer biosynthesis; protein tetramer biosynthetic process; protein tetramer formation
Parent terms: is a protein complex oligomerization
Child terms with annotated genes: protein homotetramerization (50); protein heterotetramerization (13)
